Term: Laron syndrome
Species: Homo sapiens
Database: DISEASES (Jensen lab), knowledge channel; confidence from 1 to 5
Description: A syndrome characterized by marked short stature with normal or high serum growth hormone and low serum insulin-like growth factor-1 levels that has material basis in homozygous or compound heterozygous mutation in GHR on chromosome 5p13-p12.
Identifier: DOID:9521
Synonyms: GROWTH HORMONE INSENSITIVITY SYNDROME; growth hormone receptor defect; Growth Hormone Receptor Deficiency; Laron Dwarfism; Laron Type Dwarfism I; Laron-type isolated somatotropin defect
Parent terms: is a autosomal recessive disease; is a syndrome; is a Dwarfism

Genes annotated directly (1):
- GHR (growth hormone receptor): confidence 5, MedlinePlus
